# Prostate_Zhou09_20genes

Organism: Homo sapiens
Source: GeneSigDB
Tissue: Prostate
Study organism: Human
Platform: affy_U133Plus2
Source paper: PMID 19347029, Table21

Table 2. Gene expression upregulated by inhibition of AMPK

Genes (20):
- H2BC21 (H2B clustered histone 21)
- CLU (clusterin)
- CDC42EP3 (CDC42 effector protein 3)
- FGFR1OP2 (FGFR1 oncogene partner 2)
- PMEPA1 (prostate transmembrane protein, androgen induced 1)
- CENPF (centromere protein F)
- IGF1 (insulin like growth factor 1)
- ID2 (inhibitor of DNA binding 2)
- FN1 (fibronectin 1)
- EPHA3 (EPH receptor A3)
- RHOU (ras homolog family member U)
- AC008810.1
- PRKACB (protein kinase cAMP-activated catalytic subunit beta)
- IGF1R (insulin like growth factor 1 receptor)
- MAP2 (microtubule associated protein 2)
- ITGB5 (integrin subunit beta 5)
- MAGEC2 (MAGE family member C2)
- GHR (growth hormone receptor)
- EAF2 (ELL associated factor 2)
- FKBP5 (FKBP prolyl isomerase 5)
